Organism: Homo sapiens
Source: Enrichr library Rare Diseases AutoRIF Gene Lists
Set type: genes associated with a disease
Resource: https://amp.pharm.mssm.edu/geneshot/

Genes (180):
LPL SNAP29 PIGG ICAM1 SPINK5 ABCC6 IL17F ABCG8 NIPAL4 ALDH3A2 GJB2 CSTA OASL ABCG1 ABCA13 CAPN1 MBTPS2 RELA BAX CTNS SMPD1 CHST6 ABCA3 WDR36 NFE2L2
TGM1 STOM VNN3P PNPLA1 KRT1 DSC1 ABCA7 CLDN1 NTF4 CYP4F22 IL17C PRKN SDR9C7 SLC4A11 CAST ABCA2 LARS1 ALOX12 KLK5 PTGS2 PI3 ITCH SRM FLG CYP4V2
DEFB4A NTS GAL CYP4F2 DSG3 SQSTM1 ELOVL4 BAD ALOX12B RAB11A VPS33B DSC3 ERCC5 CA2 GPI GJB3 ABCA12 ABO PALM TNF SLC27A4 KLK7 IL5 ATG7 PPHLN1
ABCA1 MARCO IKBKB PLIN2 PNPLA2 CXCL1 HEBP1 SGPL1 SBDS EBP KRT2 AGA NIPA1 ICOS KRT12 FERMT1 POMC IL4R POLE MBD3 CST6 DSG1 SRI CD68 LPP
TTC7A CD1A HP LORICRIN PSD ELOVL1 IGFBP3 ARC ELOVL3 PAPPA CYP1B1 ABCG5 VIPAS39 PTH SP1 KLF4 CYP4F8 RAB25 PGD TG TJP1 CCL20 DCN COL7A1 IL37
CERS3 IL36G SLPI TGM3 CD4 MAP1LC3A BGN LAT KYNU CAPS2 BCR ABCC1 AKT1 CHUK HSPB1 IL1A SMS CASP14 KDSR KRT3 STS SULT2B1 KRT14 ABHD5 KRT4
GRHL3 APOA1 LIPN ARNT LOX TGFBI UBIAD1 CYP26A1 DGAT2 MDM2 ABCB4 TACSTD2 PPOX IGF1 ABCF2 MARS1 CDSN ABCA4 CAPS MOS ALOXE3 KRT10 IKBKE CBS MAL
CAPN12 FES ATG12 MYOC PLCB3

Gene list: Harlequin ichthyosis
